Set: MP:0005107 abnormal stapes morphology
Species: Mus musculus
Database: Enrichr library MGI Mammalian Phenotype 2017
Set type: genes associated with a phenotype

Genes (19):
- Chd7 (chromodomain helicase DNA binding protein 7)
- Dlx1 (distal-less homeobox 1)
- Dlx2 (distal-less homeobox 2)
- Ednra (endothelin receptor type A)
- Emx2 (empty spiracles homeobox 2)
- Eya1 (EYA transcriptional coactivator and phosphatase 1)
- Fgfr1 (fibroblast growth factor receptor 1)
- Fgfr3 (fibroblast growth factor receptor 3)
- Gdf6 (growth differentiation factor 6)
- Tbx1 (T-box 1)
- Naglu (alpha-N-acetylglucosaminidase (Sanfilippo disease IIIB))
- Nog (noggin)
- Pax8 (paired box 8)
- Pou3f3 (POU domain, class 3, transcription factor 3)
- Pou3f4 (POU domain, class 3, transcription factor 4)
- Prrx1 (paired related homeobox 1)
- Six1 (sine oculis-related homeobox 1)
- Tfap2a (transcription factor AP-2, alpha)
- Tnfrsf11b (tumor necrosis factor receptor superfamily, member 11b (osteoprotegerin))
